Compounds and their targets, Probes & Drugs
Organism: Homo sapiens

PD228305: IMPA1 (biochemical pActivity 5.65); TP53 (biochemical pActivity 7.05)
PD232252: IMPA1 (biochemical pActivity 5.85)
PD226112: IMPA1 (biochemical pActivity 5.9); RORC (biochemical pActivity 4.45)
PD021216: IMPA1 (biochemical pActivity 6.0)
WAY-277104: IMPA1 (biochemical pActivity 6.0)
PD229334: IMPA1 (biochemical pActivity 6.0)
WAY-118455: IMPA1 (biochemical pActivity 6.1); ALDH1A1 (biochemical pActivity 4.65); LMNA (biochemical pActivity 4.95)
WAY-322915: IMPA1 (biochemical pActivity 6.1); MAPT (biochemical pActivity 5.78)
PD230941: IMPA1 (biochemical pActivity 6.1); RXFP1 (biochemical pActivity 4.6); TGR (biochemical pActivity 5.35)
PD232169: IMPA1 (biochemical pActivity 6.15)
ML322 Analog: IMPA1 (biochemical pActivity 6.2)
PD232370: IMPA1 (biochemical pActivity 6.25)
WAY-645595: IMPA1 (biochemical pActivity 6.3)
CL-309050: IMPA1 (biochemical pActivity 6.3)
PD232528: IMPA1 (biochemical pActivity 6.3); ALDH1A1 (biochemical pActivity 4.4); AMPC (biochemical pActivity 6.2)
PD233091: IMPA1 (biochemical pActivity 6.35); ALDH1A1 (biochemical pActivity 4.5); MAPT (biochemical pActivity 4.4)
PD228510: IMPA1 (biochemical pActivity 6.45); RAB9A (biochemical pActivity 5.45); NPC1 (biochemical pActivity 5.5)
PD226347: IMPA1 (biochemical pActivity 6.65)
PD226948: IMPA1 (biochemical pActivity 6.65)
WAY-347188: IMPA1 (biochemical pActivity 6.7); HSD17B10 (biochemical pActivity 4.4)
PD232086: IMPA1 (biochemical pActivity 6.75); TP53 (biochemical pActivity 6.6)
PD229821: IMPA1 (biochemical pActivity 6.8); CTDSP1 (biochemical pActivity 5.0)
PD233098: IMPA1 (biochemical pActivity 6.8); TP53 (biochemical pActivity 4.75)
WAY-332895: IMPA1 (biochemical pActivity 6.85); MAPT (biochemical pActivity 4.55); AMPC (biochemical pActivity 5.65)
PD233638: IMPA1 (biochemical pActivity 6.9)
PD233726: IMPA1 (biochemical pActivity 6.9); RORC (biochemical pActivity 6.15)
PD226638: IMPA1 (biochemical pActivity 6.95); KDM4E (biochemical pActivity 4.4)
ML204 Analog: IMPA1 (biochemical pActivity 7.0)
MCPA: IMPA1 (biochemical pActivity 7.1)
PD231362: IMPA1 (biochemical pActivity 7.3)
PD228649: IMPA1 (biochemical pActivity 7.3); LEF (biochemical pActivity 5.3); TSHR (biochemical pActivity 6.2)
PD228517: IMPA1 (biochemical pActivity 7.3); TDP1 (biochemical pActivity 5.05)
PD227747: IMPA1 (biochemical pActivity 7.4); AMPC (biochemical pActivity 4.4)
PD226973: IMPA1 (biochemical pActivity 7.6); AMPC (biochemical pActivity 4.1)
WAY-337707: IMPA1 (biochemical pActivity 7.6); MAPT (biochemical pActivity 4.4)
PD230244: IMPA1 (biochemical pActivity 7.65); RORC (biochemical pActivity 4.75)
PD230331: IMPA1 (biochemical pActivity 7.7)
PD227145: IMPA1 (biochemical pActivity 7.9); MAPT (biochemical pActivity 6.05)
PD231972: IMPA1 (biochemical pActivity 7.9); THRB (biochemical pActivity 5.4)
WAY-332881: IMPA1 (biochemical pActivity 8.0)
